GO term: methylenetetrahydrofolate reductase [NAD(P)H] activity
Species: Drosophila melanogaster
Database: Gene Ontology annotations
Description: Catalysis of the reaction: (6S)-5-methyl-5,6,7,8-tetrahydrofolate + NAD(P)+ = (6R)-5,10-methylene-5,6,7,8-tetrahydrofolate + NAD(P)H + H+.
Identifier: GO:0004489
Synonyms: 5,10-methylenetetrahydrofolate reductase (FADH) activity; 5,10-methylenetetrahydrofolate reductase (FADH2) activity
Parent terms: is a oxidoreductase activity, acting on the CH-NH group of donors, NAD or NADP as acceptor
Child terms with annotated genes: methylenetetrahydrofolate reductase (NADPH) activity (1)
Aspect: molecular function
Evidence codes: IBA biological aspect of ancestor; IEA electronic annotation; ISS sequence or structural similarity

Genes annotated directly (1):
- CG7560 (uncharacterized protein): enables, IEA; ISS; IBA
